Organism: Saccharomyces cerevisiae S288C
Source: Gene Ontology annotations
Aspect: molecular function
Evidence codes: IEA electronic annotation

Genes annotated directly (1):
- MET12: enables, IEA

GO term: methylenetetrahydrofolate reductase (NADH) activity
Catalysis of the reaction: (6S)-5-methyl-5,6,7,8-tetrahydrofolate + NAD+ = (6R)-5,10-methylene-5,6,7,8-tetrahydrofolate + NADH + H+.
Identifier: GO:0106312
Parent terms: is a methylenetetrahydrofolate reductase [NAD(P)H] activity
